microRNA: mmu-miR-10b-3p
Species: Mus musculus
Database: DIANA-TarBase v9

Targets supported by HITS-CLIP (5):
Bcl7c, Hif1a, Zeb1, Chd7, Osbp
